Disease: ataxia with oculomotor apraxia type 3
Species: Homo sapiens
Database: GenCC gene-disease validity submissions
Identifier: MONDO:0014084

Genes (1):
- PIK3R5 (phosphoinositide-3-kinase regulatory subunit 5): limited (autosomal recessive, PanelApp Australia) PMID:22065524

Shown not to apply (1):
- PIK3R5 : disputed evidence (autosomal recessive, ClinGen) PMID:22065524
